Transcription factor: Nsl1 (NSL1, MIS12 kinetochore complex component)
Species: Mus musculus
Database: TransmiR v3, ChIP-seq

Level 1: binding at a predicted promoter (5):
mmu-mir-7065 mmu-mir-12188 mmu-mir-1970b mmu-mir-187 mmu-mir-6903

Level 2: binding at a promoter supported by high-throughput data (15):
mmu-mir-1896 mmu-mir-3062 mmu-mir-3084-1 mmu-mir-3094 mmu-mir-324 mmu-mir-3473d mmu-mir-3473g mmu-mir-423 mmu-mir-6900 mmu-mir-6905 mmu-mir-6907 mmu-mir-6966 mmu-mir-697 mmu-mir-6984 mmu-mir-7674
